bowl (brother of odd with entrails limited)
Drosophila melanogaster, TFLink, small-scale evidence

Targets (1):
- bab2 (bric a brac 2): electrophoretic mobility shift assay [REDfly]; PMID 20965965, 28394894
